Organism: Bos taurus
Source: Gene Ontology annotations
Aspect: biological process
Evidence codes: IBA biological aspect of ancestor; IEA electronic annotation; ISS sequence or structural similarity

Genes annotated directly (5):
- ALDH3A1: involved in, IEA; IBA
- ALDH3A2: involved in, IEA
- ALDH3B1: involved in, IEA; IBA
- ALDH9A1: involved in, IEA; ISS
- LOC508879: involved in, IEA

Further genes annotated to more specific terms (41):
PNPO, ALDH1B1, HAGH, AGXT2, TALDO1, PDXK, ADH4, TKT, TPI1, CYP1B1, PDXP, ALDH8A1, ALDH1A2, BCO2, RPIA, RDH10, RDH13, ESD, ALDH1A3, AKR1A1, ALDH1A1, DHRS4, MGAT4A, EDNRB, HAGHL,
ADH5, SHPK, SLC25A10, CYP11B1, LOC787628, SDR16C5, GATD1, PNKD, HOGA1, ABCA4, RPE65, PARK7, PCK1, BCO1, F1MU47, ALDH2

GO term: aldehyde metabolic process
The chemical reactions and pathways involving aldehydes, any organic compound with the formula R-CH=O, as carried out by individual cells.
Identifier: GO:0006081
Synonyms: aldehyde metabolism; alkanal metabolic process; alkanal metabolism
Parent terms: is a metabolic process
Child terms with annotated genes: methylglyoxal metabolic process (6); glyceraldehyde-3-phosphate metabolic process (7); aldosterone metabolic process (4); retinal metabolic process (11); pyridoxal 5'-phosphate metabolic process (3); aldehyde biosynthetic process (8); aldehyde catabolic process (17); formaldehyde metabolic process (3); hexadecanal metabolic process (1); glyoxylate metabolic process (3); glyoxal metabolic process (1)
